microRNA set: negative regulation of convergent extension involved in axis elongation (GO:1901233)
Species: Homo sapiens
Database: miEAA, GO Annotations indirect mature

microRNAs (63):
- hsa-miR-6847-5p
- hsa-miR-6127
- hsa-miR-5193
- hsa-miR-574-5p
- hsa-miR-4639-3p
- hsa-miR-1199-5p
- hsa-miR-6130
- hsa-miR-5702
- hsa-miR-6890-3p
- hsa-miR-4693-3p
- hsa-miR-3652
- hsa-miR-1304-3p
- hsa-miR-6794-3p
- hsa-miR-744-5p
- hsa-miR-147a
- hsa-miR-4726-3p
- hsa-miR-5001-3p
- hsa-miR-498-5p
- hsa-miR-6077
- hsa-miR-186-3p
- hsa-miR-6133
- hsa-miR-6829-3p
- hsa-miR-6728-3p
- hsa-miR-9500
- hsa-miR-6129
- hsa-miR-6749-3p
- hsa-miR-3135b
- hsa-miR-548p
- hsa-miR-4779
- hsa-miR-6764-5p
- hsa-miR-3664-5p
- hsa-miR-1249-5p
- hsa-miR-1915-3p
- hsa-miR-6867-5p
- hsa-miR-1470
- hsa-miR-4510
- hsa-miR-6872-3p
- hsa-miR-6778-3p
- hsa-miR-644a
- hsa-miR-216b-5p
- hsa-miR-583
- hsa-miR-3911
- hsa-miR-195-5p
- hsa-miR-4438
- hsa-miR-5581-3p
- hsa-miR-520h
- hsa-miR-6797-5p
- hsa-miR-6840-3p
- hsa-miR-6854-5p
- hsa-miR-6504-3p
- hsa-miR-6836-3p
- hsa-miR-150-5p
- hsa-miR-6873-5p
- hsa-miR-6751-3p
- hsa-miR-501-5p
- hsa-miR-6791-3p
- hsa-miR-520g-3p
- hsa-miR-4430
- hsa-miR-5186
- hsa-miR-7151-3p
- hsa-miR-6807-5p
- hsa-miR-24-3p
- hsa-miR-532-5p
